Organism: Homo sapiens
Source: Enrichr library PFOCR Pathways 2023
Set type: genes read from a pathway figure of a published paper
Resource: https://pfocr.wikipathways.org/

Genes (33):
TYK2, FLI1, MAVS, NLRP1B, HDAC6, LRRFIP2, DHX58, CASP1, SIRT2, POLR3A, IFIH1, PTPN22, MEFV, NLRP3, IRF7, PYCARD, CARD18, FOXO3, RIGI, EIF2AK2, NLRP1, CHUK, LRRFIP1, SQSTM1, MARCHF7,
POP1, IRF3, TBK1, PTPN2, RIPK2, PTPRC, BECN1, NOD2

Gene list: PMC6591387 F2
Study: PMC6591387
